negative regulation of glycolytic process
Bos taurus, Gene Ontology annotations

Any process that stops, prevents, or reduces the frequency, rate or extent of glycolysis.

Identifier: GO:0045820
Synonyms: down regulation of glycolysis; down-regulation of glycolysis; downregulation of glycolysis
Parent terms: is a regulation of glycolytic process; is a negative regulation of purine nucleotide catabolic process; is a negative regulation of carbohydrate metabolic process; is a negative regulation of ATP metabolic process
Regulates: negatively regulates glycolytic process
Child terms with annotated genes: negative regulation of glycolytic process through fructose-6-phosphate (3)
Aspect: biological process
Evidence codes: IBA biological aspect of ancestor; IEA electronic annotation; ISS sequence or structural similarity

Genes annotated directly (2):
- FBP1 (fructose-bisphosphatase 1): involved in, ISS
- TIGAR (TP53 induced glycolysis regulatory phosphatase): involved in, IBA

Genes annotated directly: involved in, IEA (7):
NCOR1, TRIM63, FLCN, ACTN3, PFKFB1, SIRT6, PRKACA

Further genes annotated to more specific terms (1):
- PPP2CA (protein phosphatase 2 catalytic subunit alpha)
